Gene list: rrna
Species: Homo sapiens
Database: Harmonizome dataset GeneRIF Biological Term Annotations
Set type: biological term
Association: gene-biological term associations from literature-supported statements describing functions of genes
Measurement: association by literature curation

Genes (115):
PRKDC PARP1 RPS16 MTREX MRPL44 PHF6 MDK MT-ND4 C1D KAT2B NOC2L CSNK2A1 RPS26 PARK7 ERBB2 RNASEL SIRT1 TFB2M EIF2S1 SSB CHD4 SMUG1 TLE1 NBN TOP1
MRM1 MCRS1 MPHOSPH6 RNA28S5 PLSCR1 E2F1 KPNA2 MRPS5 FLCN CEBPA CYP2C19 SECISBP2 PIH1D1 RPS18 FLNA UBTF NEWENTRY RPS19 RPL11 RRN3 RRP1 TST ADAR CDKN2A ISG20L2
H4C16 POLRMT RRP8 TAF1B UTP20 EIF3F DHX9 COIL SPECC1 VHL POLR1A DHX33 KRT18 ACTB NPM1 GJB2 DKC1 MRM3 RNASET2 MKI67 RPS10 BLM JUN RNA18S5 MYC
RMRP XPO1 CTCF TP53 FBL MT-TG RNR2 ZFP82 MRPS16 PINX1 NR4A2 ANG HNRNPL FST H6PD SENP3 NOP16 MYBBP1A C1QBP RPL13A SPATS2L SLC38A2 TRIM27 MRM2 NOLC1
MAPK8 FPR1 NMD3 TCOF1 DROSHA TRMU RPS5 TFB1M DDX21 FGF2 ERCC6 PLK1 RPS13 AKT1 RUVBL1
